T cell, Neural tube, Medulloblastoma
Mus musculus, CellMarker 2.0

Cell Ontology: CL:0000084
Papers: Single-cell spatial transcriptomic analysis reveals common and divergent features of developing postnatal granule cerebellar cells and medulloblastoma. BMC biology 2021 (PMID 34210306)
Tissue: Neural tube
Condition: Medulloblastoma

Marker genes (2):
- Cd3e (CD3 antigen, epsilon polypeptide): experiment (PMID 34210306)
- Cd3d (CD3 antigen, delta polypeptide): experiment (PMID 34210306)
